Blood Vessel Endothelial Cell (id:71)
Homo sapiens, Enrichr library HuBMAP ASCT plus B augmented w RNAseq Coexpression

Set type: marker genes of a cell type
Resource: https://hubmapconsortium.github.io/ccf-asct-reporter/

Genes (107):
SIGLEC1, CLEC1A, CD34, ADCY4, ZNF366, SHE, IGLC2, TIE1, CD300LG, F13A1, MS4A4A, FGR, JAM2, LAPTM5, WDFY4, ESAM, SELP, CYBB, CLEC10A, C1QA, VWF, FCGR2B, HAVCR2, GPR34, CD74,
GIMAP8, VSIG4, FGL2, SPARCL1, GIMAP1, RAMP3, CD209, MPEG1, HLA-DPB1, C3AR1, CD163, SPI1, LILRB5, IGKC, APOL3, LILRB4, IGHG2, GIMAP5, RNASE6, CLEC14A, CD86, MNDA, ARHGEF15, RNASE1, ICAM1,
TYROBP, CTSS, TMEM176B, CD93, CCL14, CXCL9, IGHA1, MS4A7, LY86, IL10RA, HCK, C1QC, HLA-DMB, GIMAP4, MS4A14, FCGR3A, C1QB, MRC1, FOLR2, FGD2, NOTCH4, FCER1G, PLEK, EMCN, MARCO,
MSR1, GIMAP6, MS4A6A, TMEM176A, PECAM1, LGALS9, HLA-DRA, LCP2, GIMAP7, HLA-DQB1, PLVAP, IGHG1, HLA-DRB3, CSF1R, HLA-DMA, CAV1, LYVE1, CMKLR1, HLA-DRB1, LILRB2, GJA4, FCGR2C, HLA-DPA1, MYH11, CIITA,
STAB1, CSF2RB, FPR3, AIF1, SCARF1, CD14, TFEC
